# horizontal system neuron

Organism: Drosophila melanogaster
Source: FlyBase phenotype annotations (phenotypic class, or the anatomical structure affected)

Giant neuron with wide-field dendritic arborization in lobula plate layer 1 (Shinomiya et al., 2022). This arborization is flattened in the anterior-posterior axis (Scott et al., 2002). Most of its input is from T4a and T5a neurons (Shinomiya et al., 2022). Its axon extends medially and ventrally to innervate the adult protocerebrum (Scott et al., 2002). It is involved in the optomotor response (Heisenberg et al., 1978; Schnell et al., 2010) and responds to horizontal motion with graded membrane potential changes in a directional-selective way (Schnell et al., 2010).

Genes whose perturbation gives this phenotype (1):
- bi (bifid): bi<rb5> PMID:1556634; bi<omb-1>

Identifier: FBbt:00003917
Synonyms: giant horizontal cell; HS; HS cell
Parent terms: is a lobula plate giant neuron; is a adult visual projection neuron
